# a band

Organism: Homo sapiens
Source: Harmonizome dataset COMPARTMENTS Curated Protein Localization Evidence Scores
Set type: cellular component
Association: protein-cellular component associations by integrating evidence from manual literature curation
Measurement: association by literature curation

The dark-staining region of a sarcomere, in which myosin thick filaments are present; the center is traversed by the paler H zone, which in turn contains the M line. (Gene Ontology, GO_0031672)

Genes (24):
OBSCN, TRIM63, ALDOA, ATP2A1, ANK1, OBSL1, MYBPC3, TTN, MYOM1, MYOM3, KLHL41, MYL3, MYL7, MYL4, ANK2, PPP2R5A, MYH2, SMPX, MYH1, KAT2B, MYOM2, FHL2, HDAC4, S100A1
